Organism: Canis lupus familiaris
Source: Gene Ontology annotations
Aspect: molecular function
Evidence codes: IBA biological aspect of ancestor; IEA electronic annotation

Genes annotated directly (2):
- RPP40: contributes to, IBA | enables, IEA
- RNase_MRP: enables, IEA

Complexes and other annotated entities (1):
- familiaris (dog) mitochondrial RNA-processing endoribonuclease RNA component: enables, IEA

GO term: ribonuclease MRP activity
Catalysis of the site-specific cleavage of RNA by a catalytic RNA-mediated mechanism; substrates include the A3 site in the ITS1 of pre-rRNA.
Identifier: GO:0000171
Synonyms: RNase MRP
Parent terms: is a RNA endonuclease activity; is a hydrolase activity, acting on ester bonds
